Gene list: LINC02404
Species: Homo sapiens
Database: Enrichr library lncHUB lncRNA Co-Expression
Set type: genes whose expression correlates most with the named gene across public RNA-seq samples
Resource: https://amp.pharm.mssm.edu/lnchub/

Genes (100):
AKR7A3, MTTP, GRXCR2, SI, C17orf78, APOBEC1, HSD17B2, CDHR2, ZFPM1, BTNL8, SLC15A1, PHGR1, SLC35G1, ERICH4, FGF3, TM4SF20, PRAP1, HTR1D, DKK1, CREB3L3, ERVMER34-1, SLC28A2, MANSC4, CYP2C18, ZNF511-PRAP1,
ADGRG4, CD8B2, BCO1, CTSE, PLA2G10, ONECUT2, CES2, ASAH2, DEFB131A, SLC7A9, CLDN23, TMPRSS15, MLN, MEST, ASAH2B, TMEM92, TRNP1, SDCBP2, CEACAM18, SLC13A2, CYSTM1, TMEM253, SMIM24, NLRP6, NAALADL1,
GKN2, MUC3A, TRIM40, OTOP3, ANKRD40CL, NPC1L1, ACY3, ALPI, GGN, HNF4G, MYO1A, LCT, TMEM45B, DGAT1, SLC5A1, LRRC66, PTPRH, ANPEP, HECTD3, MORC1, DEFA5, ENPP7, PLAAT2, CST1, ANXA10,
DHRS11, AQP10, TMEM150B, FABP2, C3orf85, BTNL3, TM6SF2, SLC6A19, MEP1B, CDHR5, MS4A18, RIMKLA, WNT16, RBP2, MS4A10, SLC2A7, TFF1, MOGAT2, GGH, PKD1L3, PLS1, CHST5, MCU, EFNA2, C11orf86
